Organism: Homo sapiens
Source: Enrichr library Jensen DISEASES
Set type: genes associated with a disease
Resource: http://diseases.jensenlab.org/

Genes (13):
- RPS26 (ribosomal protein S26)
- RNF103 (ring finger protein 103)
- PAX1 (paired box 1)
- GDF3 (growth differentiation factor 3)
- RNF34 (ring finger protein 34)
- TBX6 (T-box transcription factor 6)
- RIPPLY2 (ripply transcriptional repressor 2)
- TBX22 (T-box transcription factor 22)
- GDF6 (growth differentiation factor 6)
- POLR1D (RNA polymerase I and III subunit D)
- ONECUT2 (one cut homeobox 2)
- MEOX1 (mesenchyme homeobox 1)
- ADCK2 (aarF domain containing kinase 2)

Set: Klippel-Feil syndrome
